essential tremor 4
Xenopus laevis, Alliance of Genome Resources disease annotations

An essential tremor that has material basis in heterozygous mutation in FUS on chromosome 16p11.2.

Identifier: DOID:0111431
Synonyms: ETM4; hereditary essential tremor 4
Parent terms: is a autosomal dominant disease; is a essential tremor
Evidence codes: IEA electronic annotation

Associated genes (2):
- fus.S (FUS RNA binding protein S homeolog): implicated via orthology, IEA based on FUS (Hsa)
- fus.L (FUS RNA binding protein L homeolog): implicated via orthology, IEA based on FUS (Hsa)
